# Activated CD4+ T cell:Blood

Organism: Homo sapiens
Source: Enrichr library CellMarker Augmented 2021
Set type: marker genes of a cell type
Resource: http://biocc.hrbmu.edu.cn/CellMarker/

Genes (11):
- CD38 (CD38 molecule)
- CXCR3 (C-X-C motif chemokine receptor 3)
- CD4 (CD4 molecule)
- CCR6 (C-C motif chemokine receptor 6)
- IL2RA (interleukin 2 receptor subunit alpha)
- CD69 (CD69 molecule)
- TFRC (transferrin receptor)
- CD14 (CD14 molecule)
- PTPRC (protein tyrosine phosphatase receptor type C)
- CD19 (CD19 molecule)
- ITGB1 (integrin subunit beta 1)
